GO term: response to protozoan
Species: Rattus norvegicus
Database: Gene Ontology annotations
Description: Any process that results in a change in state or activity of a cell or an organism (in terms of movement, secretion, enzyme production, gene expression, etc.) as a result of a stimulus from a protozoan.
Identifier: GO:0001562
Synonyms: response to protozoa; response to protozoon
Parent terms: is a response to other organism
Child terms with annotated genes: defense response to protozoan (33)
Aspect: biological process
Evidence codes: IEP expression pattern; ISO sequence orthology

Genes annotated directly (4):
- Cyss (cystatin S): involved in, IEP PMID:7778093
- Ier3 (immediate early response 3): acts upstream of or within, ISO
- Spn (sialophorin): acts upstream of or within, ISO
- Vtcn1 (V-set domain containing T cell activation inhibitor 1): acts upstream of or within, ISO

Further genes annotated to more specific terms (33):
Nkg7 Cd40 Lyst Il12a Irf8 Bpgm Il10 Cd37 Nras Il6 Myd88 Il4 Il4r Bcl3 Gbp6-ps3 Hras AABR07028902.1 Tspan32 Pf4 Batf2 Gbp4 Ccdc88b Slc11a1 Batf Enpp1
Gbp2 Gbp7 Ifng Arg1 Gbp1 Irf9 Irf4 Il12b
